neurodevelopmental disorder with poor growth and behavioral abnormalities
Xenopus laevis, Alliance of Genome Resources disease annotations

An autosomal recessive intellectual developmental disorder that is characterized by global developmental delay, moderately to severely impaired intellectual development, often with absent speech, and behavioral abnormalities, including hyperactivity, short attention span, and ADHD and that has material basis in homozygous or compound heterozygous mutation in the ATP9A gene on chromosome 20q13.

Identifier: DOID:0081444
Synonyms: NEDGBA
Parent terms: is a autosomal recessive intellectual developmental disorder; is a Growth Disorders
Evidence codes: IEA electronic annotation

Associated genes (2):
- atp9a.L (ATPase, class II, type 9A L homeolog): implicated via orthology, IEA based on ATP9A (Hsa)
- atp9a.S (ATPase, class II, type 9A S homeolog): implicated via orthology, IEA based on ATP9A (Hsa)
